# GO0001934 positive regulation of protein phosphorylation

Organism: Rattus norvegicus
Source: miEAA, miRWalk GO mature

microRNAs (8):
- rno-miR-133a-3p
- rno-miR-133b-3p
- rno-miR-15a-5p
- rno-miR-16-5p
- rno-miR-30c-5p
- rno-miR-322-5p
- rno-miR-494-3p
- rno-miR-98-5p
